Organism: Homo sapiens
Source: Harmonizome dataset GO Molecular Function Annotations
Set type: molecular function
Association: gene-molecular function associations from curated gene annotations
Measurement: association by literature curation

Genes (14):
GPR171, GPR34, GPR87, P2RY1, P2RY10, P2RY11, P2RY12, P2RY13, P2RY14, P2RY2, P2RY4, P2RY6, P2RY8, PTAFR

Set: g-protein coupled nucleotide receptor activity
Combining with a nucleotide and transmitting the signal across the membrane by activating an associated G-protein; promotes the exchange of GDP for GTP on the alpha subunit of a heterotrimeric G-protein complex. (Gene Ontology, GO_0001608)
Link: http://amigo.geneontology.org/amigo/term/GO:0001608
